# PMC11033207__F6

Organism: Homo sapiens
Source: Harmonizome dataset PFOCR Pathway Figure Associations 2024
Set type: pathway
Association: protein-pathway associations extracted from figures in published literature
Measurement: association by literature curation

Redox signaling and skeletal muscle adaptation during aerobic exercise (Pathway Figure Optical Character Recognition, )

Genes (19):
- TNF (tumor necrosis factor)
- SIRT4 (sirtuin 4)
- RELB (RELB proto-oncogene, NF-kB subunit)
- SOD3 (superoxide dismutase 3)
- GPX4 (glutathione peroxidase 4)
- LTB (lymphotoxin beta)
- SIRT3 (sirtuin 3)
- SIRT1 (sirtuin 1)
- SOD2 (superoxide dismutase 2)
- CAT (catalase)
- TRADD (TNFRSF1A associated via death domain)
- SOD1 (superoxide dismutase 1)
- LTBR (lymphotoxin beta receptor)
- MT3 (metallothionein 3)
- MAF (MAF bZIP transcription factor)
- MT-CO2 (mitochondrially encoded cytochrome c oxidase II)
- FADD (Fas associated via death domain)
- IDH2 (isocitrate dehydrogenase (NADP(+)) 2)
- RELA (RELA proto-oncogene, NF-kB subunit)

Study: PMC11033207
Link: https://pfocr.wikipathways.org/figures/PMC11033207__F6.html
